Gene list: glycosylphosphatidylinositol
Species: Homo sapiens
Database: Harmonizome dataset GeneRIF Biological Term Annotations
Set type: biological term
Association: gene-biological term associations from literature-supported statements describing functions of genes
Measurement: association by literature curation

Genes (19):
MDGA1 RNASE2 CD48 PLA2G4A MICA IL18 IL18R1 CPM CACNA2D1 ALPP TIMP1 CD59 PIGL MDGA2 GPAA1 KLRK1 PRNP IL18RAP PIGM
